Organism: Xenopus laevis
Source: Alliance of Genome Resources disease annotations
Evidence codes: IEA electronic annotation

Associated genes (1):
- ncapd3.L (non-SMC condensin II complex subunit D3 L homeolog): implicated via orthology, IEA based on NCAPD3 (Hsa)

Disease: primary autosomal recessive microcephaly 22
A primary autosomal recessive microcephaly that has material basis in homozygous or compound heterozygous mutation in the NCAPD3 gene on chromosome 11q25.
Identifier: DOID:0051033
Synonyms: MCPH22
Parent terms: is a autosomal recessive primary microcephaly
